Relations of Homo sapiens NANS in curated interaction databases, through Pathway Commons

NANS interacts with AARS1 (HPRD) [PMID 16263121]; ABHD14B (BioGRID) [PMID 35831314]; ACTG1 (HPRD) [PMID 16263121]; ACTN1 (HPRD) [PMID 16263121]; AGR2 (BioGRID) [PMID 30575818]; AK2 (BioGRID) [PMID 35831314]; AKR1A1 (BioGRID) [PMID 26344197]; ALDH1A2 (BioGRID) [PMID 33961781]; ALDOA (HPRD) [PMID 16263121]; ANXA5 (IntAct/BioGRID) [PMID 27173435]; APC (IntAct/BioGRID) [PMID 24412244]; ASS1 (BioGRID) [PMID 22863883, 26344197]; ATG3 (BioGRID) [PMID 22863883]; AURKA (IntAct/BioGRID) [PMID 24412244]; BAG3 (BioGRID) [PMID 23824909]; BCL10 (IntAct/BioGRID) [PMID 24412244]; BICD1 (BioGRID) [PMID 28718761]; BLVRB (BioGRID) [PMID 35271311]; BRD4 (BioGRID) [PMID 32416067]; BUB1 (IntAct/BioGRID) [PMID 24412244]; CDH1 (IntAct/BioGRID) [PMID 24412244]; CKB (BioGRID) [PMID 22863883]; CNDP2 (BioGRID) [PMID 22863883]; CRK (BioGRID) [PMID 22939629]; CTNNA1 (IntAct/BioGRID) [PMID 24412244].
NANS interacts with DAZAP1 (BioGRID) [PMID 26344197]; DDA1 (IntAct/BioGRID) [PMID 20562859]; DDB1 (BioGRID) [PMID 35271311]; E2F4 (BioGRID) [PMID 35253629]; EEF2 (HPRD) [PMID 16263121]; EGFR (IntAct/BioGRID) [PMID 24412244]; EIF3H (HPRD) [PMID 16263121]; EIF3M (HPRD) [PMID 16263121]; EIF4E (BioGRID) [PMID 22863883]; EPHA1 (IntAct/BioGRID) [PMID 35384245]; FAHD1 (BioGRID) [PMID 26344197]; FASN (HPRD) [PMID 16263121]; FBXO7 (BioGRID) [PMID 27503909]; FBXW7 (IntAct/BioGRID) [PMID 24412244]; FH (BioGRID) [PMID 26344197]; FKBP5 (BioGRID) [PMID 35271311]; FLCN (IntAct/BioGRID) [PMID 24412244]; FLNA (HPRD) [PMID 16263121]; GAPDH (HPRD) [PMID 16263121]; GBP2 (BioGRID) [PMID 22863883]; GLOD4 (BioGRID) [PMID 26344197]; GNAI2 (HPRD) [PMID 16263121]; GOT1 (BioGRID) [PMID 26344197]; GPI (IntAct/BioGRID) [PMID 27173435]; HPRT1 (IntAct/BioGRID) [PMID 27173435].
NANS interacts with HSP90AA1 (BioGRID) [PMID 16263121]; HSP90AB1 (IntAct/BioGRID/HPRD) [PMID 16263121]; HSPA1A (HPRD) [PMID 16263121]; HSPA1B (HPRD) [PMID 16263121]; HSPH1 (HPRD) [PMID 16263121]; IARS2 (HPRD) [PMID 16263121]; LDHA (HPRD) [PMID 16263121]; MAPT (IntAct/BioGRID) [PMID 35063084, 36634849]; MCC (IntAct/BioGRID) [PMID 24412244]; MDH1 (HPRD) [PMID 16263121]; MLH3 (IntAct/BioGRID) [PMID 24412244]; MPI (BioGRID) [PMID 26344197]; MSH6 (IntAct/BioGRID) [PMID 24412244]; MTHFD1 (HPRD) [PMID 16263121]; MVD (BioGRID) [PMID 22863883]; MYC (BioGRID) [PMID 29467282]; MYG1 (HPRD) [PMID 16263121]; MYH9 (HPRD) [PMID 16263121]; NAXD (BioGRID) [PMID 26344197]; NDUFA3 (BioGRID) [PMID 35271311]; NHERF1 (BioGRID) [PMID 22863883]; NPC2 (BioGRID) [PMID 33961781]; NPEPPS (BioGRID) [PMID 22863883]; NTRK1 (BioGRID) [PMID 25921289]; NUMA1 (HPRD) [PMID 16263121].
NANS interacts with NXF1 (BioGRID) [PMID 22658674]; ODC1 (IntAct/BioGRID) [PMID 24412244]; PA2G4 (IntAct/BioGRID) [PMID 27173435]; PCMT1 (BioGRID) [PMID 22939629]; PDGFRL (IntAct/BioGRID) [PMID 24412244]; PDIA3 (BioGRID) [PMID 22863883]; PGK1 (HPRD) [PMID 16263121]; PHGDH (BioGRID) [PMID 35271311]; PIR (BioGRID) [PMID 26344197]; PKM (BioGRID/HPRD) [PMID 16263121, 26344197]; PLS3 (IntAct/BioGRID) [PMID 27173435]; POLE3 (BioGRID) [PMID 22863883]; PPA1 (IntAct/BioGRID) [PMID 27173435]; PPP4R3B (BioGRID) [PMID 22863883]; PRDX1 (BioGRID) [PMID 26344197]; PRDX2 (BioGRID) [PMID 26344197]; PRKDC (HPRD) [PMID 16263121]; PRKN (BioGRID) [PMID 35256949]; PSAT1 (HPRD) [PMID 16263121]; PSMB5 (HPRD) [PMID 16263121]; PTPRJ (IntAct/BioGRID) [PMID 24412244]; QNG1 (BioGRID) [PMID 35831314]; RAD23B (BioGRID) [PMID 22939629]; RICTOR (BioGRID) [PMID 35973513]; RNASEH2A (BioGRID) [PMID 35271311].
NANS interacts with RPL5 (HPRD) [PMID 16263121]; RPL7 (HPRD) [PMID 16263121]; RPLP0 (HPRD) [PMID 16263121]; RPLP2 (BioGRID) [PMID 22863883]; RPS3A (HPRD) [PMID 16263121]; RPS4X (HPRD) [PMID 16263121]; RPS6 (HPRD) [PMID 16263121]; RPSA (HPRD) [PMID 16263121]; RRAS2 (BioGRID) [PMID 35271311]; SERF2 (HPRD) [PMID 16263121]; SHMT2 (BioGRID) [PMID 22658674]; SKIL (BioGRID) [PMID 35271311]; SND1 (IntAct/BioGRID) [PMID 27173435]; SPTAN1 (HPRD) [PMID 16263121]; SRC (IntAct/BioGRID) [PMID 24412244]; STK11 (IntAct/BioGRID) [PMID 24412244]; SWSAP1 (IntAct) [PMID 31665741]; TCP1 (HPRD) [PMID 16263121]; TKFC (BioGRID) [PMID 22863883]; TKT (BioGRID) [PMID 26344197]; TLR2 (IntAct/BioGRID) [PMID 24412244]; TNIK (IntAct) [PMID 17353931]; TPM3 (HPRD) [PMID 16263121]; TRAP1 (IntAct/BioGRID) [PMID 27173435]; TRIM67 (BioGRID) [PMID 36215168].
NANS interacts with UBA1 (HPRD) [PMID 16263121]; UBE2N (IntAct/BioGRID) [PMID 27173435]; WDTC1 (BioGRID) [PMID 37689310]; XPO1 (HPRD) [PMID 16263121]; ZDHHC5 (IntAct) [PMID 31402609]; ZRANB1 (BioGRID) [PMID 35944360].